# disco (disconnected)

Organism: Drosophila melanogaster
Source: GTRD 18.06
Method: at least one ChIP-seq meta-cluster of the factor in the promoter, -1000 to +100 bp from the transcription start site

Bound genes (15):
CG10598, Toll-7, mir-9375, p130CAS, CG43201, Nadsyn, CG6766, tRNA:Tyr-GTA-1-6, Osi17, CG43178, pnr, lncRNA:flam, Myo10A, CG43171, CG5835
